Transcription factor: AHDC1 (AT-hook DNA binding motif containing 1)
Species: Homo sapiens
Database: ChEA3 tissue library, ovary
Content: genes co-expressed with the factor in samples of this tissue

Co-expressed genes (300):
NCOR2, ASPNAT, CSKMT, CICP14, PKD1P1, HCFC1, MIB2, WNK2, BRD4, MEGF6, CELSR1, PLXNB1, PCNX3, EFEMP2, CDC5L, FGFRL1, ARHGEF17, SETD1B, OBSCN, PLXNA1, TSC2, CLDN3, SLC12A7, ATN1, CTC1,
VWA1, DNAJC5, RAI1, ULK1, WDR24, PRR12, TTYH3, PIGQ, FOXK1, RNF44, DAB2IP, PLXNB2, NOTCH1, WFS1, D2HGDH, LRPAP1, CRB2, RFX1, PKD1P6, IGF2, SRCAP, ZNF517, VPS51, INF2, MED16,
PTPN23, RBM38, ATP13A1, GAK, INTS1, LAMA5, RPTOR, KMT2B, RBM14-RBM4, LRP3, AC016739.2, SEMA4C, IRF2BPL, WIZ, PLXND1, DGKQ, PACS2, MAU2, RP11-1212A22.1, EHMT1, CTBP1, ZNF316, ZBTB46, SKI, SPTBN2,
MYO9B, ADGRL1, NPEPL1, NEURL4, DGCR2, LLGL1, TMEM201, IFT140, LTBP3, VEGFB, IDUA, DTX2P1, FCGR2A, TMEM8B, UNC5B, TNFRSF1A, STAB1, CLIP3, NOTCH3, SBF1, TMC5, PARP10, ZNF618, TNFRSF25, CASKIN2,
KDM4B, SCRIB, ABCA2, ZNF512B, CHERP, AGRN, ZFTRAF1, WDR90, PASK, CRTC1, RAB40C, TNK2, ZSWIM4, SDHAP2, ARVCF, TCEA2, RASSF10, ZDHHC8, ZNF362, SH3TC1, PRKD2, TMEM39B, PHRF1, SCAP, MGAT3,
ARID1A, ZSCAN25, GLIS2, H6PD, FBLN2, LZTR1, RHBDF1, TMEM175, EMC10, ERF, KCNJ12, ZMIZ1, HDAC4, DENND4B, VWF, SOX12, GAS1, MROH6, COL6A2, LIMS2, ARFRP1, MXD4, PLEKHG5, BCL9L, EPPK1,
ZNF710, NPHP4, RAB11B, FOXO3B, CROCC, PFKL, PKN1, MTRNR2L3, ATP13A2, RHOH, ARHGAP39, HDAC10, LCN12, LRP5, DNAAF5, SCNN1D, FBXL14, ANAPC5, MAP1S, MICALL2, VANGL2, CTDSP1, TNRC18, JAG2, DMPK,
CTD-2192J16.24, RGS12, AMDHD2, DIP2A, ADRA2C, LRP1, TBCD, TMEM129, SETD1A, CLDN5, KCNT1, ZNF75A, WDR6, RALGDS, MAPK9, FAAP100, TRIM46, GRK2, ZNF513, NISCH, WASH3P, SGSH, HDAC5, GLI4, RAB43,
MTCL2, EP400, MEX3A, RTEL1-TNFRSF6B, KLHL26, GIGYF1, ABTB1, CORO1B, CEP170B, MOB2, SLC45A4, NCDN, ADGRA2, ANAPC2, MC1R, GTPBP6, GMPPB, MN1, GATD3, LDB1, CYBC1, CC2D1A, TBC1D17, COL6A1, FBN3,
HACL2, SIN3B, RXRA, LFNG, PCGF3, RIPOR3, SYNGAP1, TBC1D10C, HID1, SIX5, DVL3, ANKRD20A11P, C1orf159, PPP1R16A, CSK, TELO2, ANO9, GPR137, FAM171A2, LETM1, PML, SLC26A1, CHFR, AGAP1, DMWD,
E4F1, GAS6, B4GALNT4, ABHD16B, BTBD2, TBC1D16, LRRC14, EPS8L1, ITGB4, ZNF324, ADAMTS10, RAD9A, PITPNM1, TSPAN32, ACACB, TPPP, CSPG4P10, AKT1, HERC2, PTPRS, GET4, TBC1D22A, TRAPPC12, GOLGA2P7, NTN3,
ENGASE, FZR1, MGRN1, AC007192.4, KMT2D, ZER1, ZBTB12, CCDC85C, TIMM29, NACC2, PRDM15, ESPN, KIAA2013, VASN, PRMT2IP, TRRAP, MYO15B, MLLT6, UNKL, BRF1, INTS11, WDR74, UPF1, WDR13, SNED1
